Organism: Drosophila melanogaster
Source: FlyEnrichr library GO Biological Process GeneRIF Predicted zscore
Set type: genes predicted for the term from their co-expression with genes already linked to it

Genes (57):
- 18w (18 wheeler)
- AGO1 (Argonaute-1)
- aPKC (atypical protein kinase C)
- beta-Spec (beta Spectrin)
- Blimp-1 (Blimp-1)
- chn (charlatan)
- ci (cubitus interruptus)
- Cip4 (Cdc42-interacting protein 4)
- crb (crumbs)
- Dad (Daughters against dpp)
- dally (division abnormally delayed)
- drl (derailed)
- Dys (Dystrophin)
- EcR (Ecdysone receptor)
- ed (echinoid)
- Egfr (Epidermal growth factor receptor)
- elB (elbow B)
- Eph (Eph receptor tyrosine kinase)
- ewg (erect wing)
- fz2 (frizzled 2)
- grh (grainy head)
- hth (homothorax)
- Inx2 (Innexin 2)
- Inx3 (Innexin 3)
- jing (jing)
- jvl (javelin-like)
- Lrrk (Leucine-rich repeat kinase)
- mirr (mirror)
- Nf1 (Neurofibromin 1)
- nkd (naked cuticle)
- nmo (nemo)
- noc (no ocelli)
- Nrg (Neuroglian)
- numb (numb)
- ogre (optic ganglion reduced)
- Pcf11 (Pcf11 cleavage and polyadenylation factor subunit)
- Pkn (Protein kinase N)
- PlexA (Plexin A)
- PlexB (Plexin B)
- Psi (P-element somatic inhibitor)
- pyd (polychaetoid)
- pyr (pyramus)
- rg (rugose)
- sdt (stardust)
- sgg (shaggy)
- shg (shotgun)
- siz (schizo)
- sog (short gastrulation)
- Sxl (Sex lethal)
- TBPH (TAR DNA-binding protein-43 homolog)
- Ten-a (Tenascin accessory)
- ths (thisbe)
- Tnks (tankyrase)
- Toll-6 (Toll-6)
- trn (tartan)
- wit (wishful thinking)
- wnd (wallenda)

Gene list: gonadal mesoderm development (GO:0007506)
